Organism: Homo sapiens
Source: Harmonizome dataset TargetScan Predicted Conserved microRNA Targets
Set type: microRNA
Association: target gene-microRNA associations predicted using conserved miRNA seed sequences
Measurement: association by computational motif search

Genes (101):
- SARS2 (seryl-tRNA synthetase 2, mitochondrial)
- VTI1A (vesicle transport through interaction with t-SNAREs 1A)
- SLC35F1 (solute carrier family 35 member F1)
- ATF6B (activating transcription factor 6 beta)
- C1QL4 (complement C1q like 4)
- NSD1 (nuclear receptor binding SET domain protein 1)
- MOB1B (MOB kinase activator 1B)
- CORO2B (coronin 2B)
- TTLL5 (tubulin tyrosine ligase like 5)
- PCYOX1L (prenylcysteine oxidase 1 like)
- CD247 (CD247 molecule)
- NRIP2 (nuclear receptor interacting protein 2)
- RAB3GAP2 (RAB3 GTPase activating non-catalytic protein subunit 2)
- NFKBID (NFKB inhibitor delta)
- CAPN6 (calpain 6)
- TBX2 (T-box transcription factor 2)
- GAS2L1 (growth arrest specific 2 like 1)
- CGN (cingulin)
- BBC3 (BCL2 binding component 3)
- TLN1 (talin 1)
- RDH10 (retinol dehydrogenase 10)
- TPRG1 (tumor protein p63 regulated 1)
- CAPN5 (calpain 5)
- POLR1A (RNA polymerase I subunit A)
- SEMA3F (semaphorin 3F)
- ZNF664 (zinc finger protein 664)
- BLCAP (BLCAP apoptosis inducing factor)
- TRPC5 (transient receptor potential cation channel subfamily C member 5)
- KIAA0040 (KIAA0040)
- ZBTB44 (zinc finger and BTB domain containing 44)
- PCBP2 (poly(rC) binding protein 2)
- PROX1 (prospero homeobox 1)
- SCN4B (sodium voltage-gated channel beta subunit 4)
- MAP3K14 (mitogen-activated protein kinase kinase kinase 14)
- SEMA4F (ssemaphorin 4F)
- CXCR5 (C-X-C motif chemokine receptor 5)
- NLRC5 (NLR family CARD domain containing 5)
- YME1L1 (YME1 like 1 ATPase)
- PLCD4 (phospholipase C delta 4)
- ATXN7L3 (ataxin 7 like 3)
- GET3 (guided entry of tail-anchored proteins factor 3, ATPase)
- SLF2 (SMC5/6 complex localization factor 2)
- UNC5C (unc-5 netrin receptor C)
- PPP1R9B (protein phosphatase 1 regulatory subunit 9B)
- CBX5 (chromobox 5)
- PPP2R5D (protein phosphatase 2 regulatory subunit B'delta)
- SEC61A1 (SEC61 translocon subunit alpha 1)
- PAIP2B (poly(A) binding protein interacting protein 2B)
- TRAF3 (TNF receptor associated factor 3)
- CCND2 (cyclin D2)
- TMEM132A (transmembrane protein 132A)
- GDAP2 (ganglioside induced differentiation associated protein 2)
- AP3M2 (adaptor related protein complex 3 subunit mu 2)
- SYT2 (synaptotagmin 2)
- SLC6A9 (solute carrier family 6 member 9)
- RERE (arginine-glutamic acid dipeptide repeats)
- MPZ (myelin protein zero)
- PDE5A (phosphodiesterase 5A)
- ARPC4 (actin related protein 2/3 complex subunit 4)
- ZNF207 (zinc finger protein 207)
- LHX6 (LIM homeobox 6)
- MEIS1 (Meis homeobox 1)
- VPS37D (VPS37D subunit of ESCRT-I)
- PBXIP1 (PBX homeobox interacting protein 1)
- SORT1 (sortilin 1)
- DCHS1 (dachsous cadherin-related 1)
- AQP1 (aquaporin 1 (Colton blood group))
- BAGE3 (BAGE family member 3)
- B4GALT2 (beta-1,4-galactosyltransferase 2)
- BAGE2 (BAGE family member 2 (pseudogene))
- DMWD (DM1 locus, WD repeat containing)
- GIGYF1 (GRB10 interacting GYF protein 1)
- KCNK3 (potassium two pore domain channel subfamily K member 3)
- ADCY6 (adenylate cyclase 6)
- STX1B (syntaxin 1B)
- CREBZF (CREB/ATF bZIP transcription factor)
- TCF7 (transcription factor 7)
- MRC2 (mannose receptor C-type 2)
- CPLX2 (complexin 2)
- MED29 (mediator complex subunit 29)
- NKPD1 (NTPase KAP family P-loop domain containing 1)
- ZC3H7B (zinc finger CCCH-type containing 7B)
- VSIG8 (V-set and immunoglobulin domain containing 8)
- GTPBP10 (GTP binding protein 10)
- TRIM62 (tripartite motif containing 62)
- VPS37B (VPS37B subunit of ESCRT-I)
- SMOC2 (SPARC related modular calcium binding 2)
- ATP1B2 (ATPase Na+/K+ transporting subunit beta 2)
- NREP (neuronal regeneration related protein)
- MYT1L (myelin transcription factor 1 like)
- HOXB8 (homeobox B8)
- CTIF (cap binding complex dependent translation initiation factor)
- ADGRL1 (adhesion G protein-coupled receptor L1)
- FBXL18 (F-box and leucine rich repeat protein 18)
- PHC3 (polyhomeotic homolog 3)
- PPARGC1B (PPARG coactivator 1 beta)
- ZBTB7B (zinc finger and BTB domain containing 7B)
- SHISA6 (shisa family member 6)
- SLC6A6 (solute carrier family 6 member 6)
- PACSIN1 (protein kinase C and casein kinase substrate in neurons 1)
- RIC3 (RIC3 acetylcholine receptor chaperone)

Set: hsa-miR-4652-5p
Link: http://www.targetscan.org/cgi-bin/targetscan/vert_70/targetscan.cgi?mirg=hsa-miR-4652-5p
